# ZNF582 (zinc finger protein 582)

Organism: Homo sapiens
Source: ChEA3 tissue library, liver
Content: genes co-expressed with the factor in samples of this tissue

Co-expressed genes (300):
NXT2, RP11-157G21.2, THEMIS, BLOC1S5, C1orf141, NBEAP1, AC115283.1, ZNF542P, OR9K1P, DDX11L8, FRG2, RP11-119H12.3, OR4G2P, GDI2P1, THAP12P9, RP11-33I11.3, UQCRHP2, SLC25A20P1, GRK7, MTCYBP19, ADAM29, PPP3R2, HSD17B7P1, USP29, PCNP,
PRSS37, GOLGA8EP, AGGF1P2, AC002984.2, TRBV7-6, DEFB118, AC092646.2, CCND3P1, TRAT1, CTB-47B8.4, FCER2, BTLA, FAM217A, RARS1P1, ACTR10, RAB38, ABI1, TNRC18P2, XIRP2, TRAV38-2DV8, SLC19A4P, CLLU1-AS1, RP3-499B10.3, RP5-1049G16.4, UBA3,
ARB2A, EIF4A1P6, SLC9C1, CA10, RP11-216M21.9, RP13-93L13.2, TRIM13, CTC-535M15.1, XXBAC-BCX360G3.2, XXBAC-BPG554J19.2, EFCAB6, NDE1P2, ZNF85, OR3D1P, MBNL1, RP11-304C12.4, OR13D3P, DUSP12P1, RP11-10F11.3, VN1R8P, LYPLA1P2, OR10K1, ZNF479, NECAP2, ZNF92P2,
SETP16, RP11-10F11.2, HSPD1P9, RP11-38O14.5, MOB1A, OR10T1P, MRPL42P2, CTD-2011G17.1, MRPS18BP2, CTA-326K9.1, MSX2P1, OR4D11, MUC7, RP11-44N12.4, ARF1P1, RP11-746P2.6, RP5-1158E12.2, IFNA14, RP1-172N19.4, RP11-60C6.6, OR5AP2, BX682235.1, RP11-420H19.1, THAP12P6, OR5AR1,
RP1-142F18.2, DEFB125, OR5D13, OR8A2P, KRTAP19-7, AC011999.1, RP4-717M23.2, RP11-68D16.1, STXBP3, RP11-1K3.1, KRTAP25-1, VN1R6P, RP11-313H3.1, LARP1BP3, LRRC34P1, RP11-68D16.2, NR1H5P, RP11-296C13.1, REG1CP, RP11-55C6.1, RP11-14N4.1, CTAGE16P, RP11-25C15.1, ZNF734P, RP4-667H12.4,
OR2B4P, TSEN2P1, ICE2P2, RP11-758I14.2, RP11-196G18.1, CTB-161J7.2, OR7G2, RP6-60B16.1, RP11-158C21.2, XXBAC-BPG541D20.6, OR4A2P, CDX4, GNPATP, OR10AK1P, RPA2P2, SPANXN2, OR9R1P, RRM2P4, EHD3, RP11-421N10.1, RP11-822E23.3, RP11-344G13.2, NMD3P2, MRPS33P3, RPL32P14,
RP11-10A7.1, DEFB136, OR5D3, RP11-241F15.3, AC000367.1, RP11-530I17.2, STATH, CNN2P12, RP11-571E6.1, RP11-244H3.4, TRBV8-1, RP11-543F8.3, RP11-29B11.5, RP11-536P16.4, RP11-454P7.1, OR5BL1P, ZNF847P, CRYGA, RP1-107N3.1, RP11-1003J3.1, AKR1B1P6, AC112220.2, TRAV11, PIK3CA, KB-1562D12.3,
MTCO2P4, CYCSP5, RP11-484D4.3, NF1P5, RUFY1, RP11-28O3.1, NIFKP8, RP13-75G22.1, RP11-37J13.1, RTP1, MOXD2P, ZNF81, PGBD4P2, RP11-312B18.1, RP11-185H22.1, IQCJ, PPP1R10P1, SVBP, RP11-678G14.6, OR4F14P, FAM47DP, RP11-345K9.3, MRPL15P1, AC006116.27, RBM43P1,
TIMM17BP1, RP11-23B7.4, RP1-302D9.5, TRIM43CP, UBE2D3P3, RP4-635A23.3, RP11-1008M1.1, RP11-344N17.9, AHCYP5, HSPD1P15, MCHR2, TRAPPC2P2, RP11-345E19.2, AC133551.1, AC009313.2, TAS2R2, OTOP1, HTR3C, ASNSP6, RP11-307N16.7, ZNF33CP, RP11-499P1.1, RP11-170L9.1, P2RY10, TP53TG3F,
RP11-432M8.3, RP11-646D13.1, AC092570.3, OR1N2, OR2AQ1P, RP1-298M8.1, RP11-536P16.8, RFPL4AP5, OR4D6, ANKRD49, RP11-7G12.1, MTCO1P6, RP11-680E19.2, KCTD9P6, OR6P1, CTD-2342I9.1, RP11-665C14.1, CTD-2160D9.1, ELF1, ZNF302, BEST2, PPP2R3C, RP11-701B6.1, AC136289.1, YR211F11.2,
P2RY10BP, ELL2P1, AC136612.1, FCRL4, SPAM1, CTD-2020P22.1, TDRD12, PSMC1P11, DENND1B, IFNA13, GPM6A, PSMC1P4, AC152010.1, EEF1A1P32, GLT6D1, CTD-2336H13.1, RPSAP76, RP3-455H14.1, OR7E37P, RP11-409C19.2, COMMD7, KRT33B, RP11-93L14.1, RP11-566K19.9, RP11-554D14.5,
MTND5P33, EMBP1, RP11-763B22.11, RP11-266L9.1, SYF2P1, RP11-648M2.1, RP11-43A1.1, TEX28, FCRL1, RP11-485O14.1, GCNT1P5, CTD-2200P10.1, ABC12-47043100G14.2, RP11-511P7.4, RP11-114G11.3, RP5-891H21.1, IFNWP9, AGGF1P10, PRELID3BP6, LL0XNC01-221F2.2, RPL23AP37, RP6-127F18.2, IMPG2, CRYGC, RP11-38C17.1
